# GO0032147 activation of protein kinase activity

Organism: Homo sapiens
Source: miEAA, miRWalk GO mature

microRNAs (83):
hsa-let-7a-5p, hsa-let-7b-5p, hsa-miR-101-3p, hsa-miR-103a-3p, hsa-miR-106a-5p, hsa-miR-106b-5p, hsa-miR-107, hsa-miR-122-5p, hsa-miR-125a-5p, hsa-miR-126-3p, hsa-miR-128-3p, hsa-miR-130b-3p, hsa-miR-132-3p, hsa-miR-133a-3p, hsa-miR-134-5p, hsa-miR-140-3p, hsa-miR-140-5p, hsa-miR-141-3p, hsa-miR-145-5p, hsa-miR-146a-5p, hsa-miR-146b-3p, hsa-miR-146b-5p, hsa-miR-147a, hsa-miR-148b-3p, hsa-miR-150-5p,
hsa-miR-15a-5p, hsa-miR-15b-5p, hsa-miR-16-5p, hsa-miR-17-5p, hsa-miR-18a-5p, hsa-miR-192-5p, hsa-miR-193b-3p, hsa-miR-194-5p, hsa-miR-195-5p, hsa-miR-19a-3p, hsa-miR-19b-3p, hsa-miR-200b-3p, hsa-miR-200c-3p, hsa-miR-204-5p, hsa-miR-205-5p, hsa-miR-20a-5p, hsa-miR-20b-5p, hsa-miR-21-5p, hsa-miR-215-5p, hsa-miR-24-3p, hsa-miR-25-3p, hsa-miR-26a-5p, hsa-miR-26b-5p, hsa-miR-27a-3p, hsa-miR-29b-3p,
hsa-miR-29c-3p, hsa-miR-302b-3p, hsa-miR-302d-3p, hsa-miR-30c-5p, hsa-miR-320a-3p, hsa-miR-320c, hsa-miR-328-3p, hsa-miR-330-3p, hsa-miR-335-5p, hsa-miR-34a-5p, hsa-miR-34b-3p, hsa-miR-34b-5p, hsa-miR-361-5p, hsa-miR-372-3p, hsa-miR-373-3p, hsa-miR-375-3p, hsa-miR-378a-3p, hsa-miR-383-5p, hsa-miR-423-5p, hsa-miR-424-5p, hsa-miR-484, hsa-miR-503-5p, hsa-miR-504-5p, hsa-miR-520g-3p, hsa-miR-520h,
hsa-miR-590-5p, hsa-miR-615-3p, hsa-miR-769-3p, hsa-miR-9-5p, hsa-miR-92a-3p, hsa-miR-93-5p, hsa-miR-96-5p, hsa-miR-98-5p
